Organism: Aspergillus nidulans FGSC A4
Source: Gene Ontology annotations
Aspect: cellular component
Evidence codes: IDA direct assay

Genes annotated directly (1):
- ANIA_07030 (phosphatidylinositol-3-phosphate-binding protein BEM1): part of, IDA PMID:18234530

GO term: hyphal tip polarisome
Protein complex that has a role in determining cell polarity, found at the tip of a growing fungal hypha.
Identifier: GO:0031562
Parent terms: is a polarisome; part of hyphal tip
